HuP-T3
Homo sapiens, Harmonizome dataset Sanger Dependency Map Cancer Cell Line Proteomics

Link: https://cellmodelpassports.sanger.ac.uk/passports/SIDM00533
Set type: cell line
Association: gene-cell line associations by differential expression of genes across cell lines
Measurement: protein expression by mass spectrometry

Higher abundance (100):
AACS, ABCC6, ABCF1, ABHD10, AGPAT1, AKAP8, ANTXR2, ARF6, ATAD2, ATP2A2, ATP6V0A2, BRI3BP, C1orf116, CALCOCO2, CASK, CCDC127, CCDC47, CDC37, CISD2, CLASRP, CLN6, CMPK2, COL1A2, CORO1C, DDA1,
DDR1, DDX5, DERL1, DHX37, DNAJC1, FBLL1, FTSJ3, FUT8, GABARAPL2, GNPNAT1, GORASP2, GPRC5A, HINT2, HOXC10, HSD17B12, ICAM2, IFITM3, IFT20, ITM2B, LAMP1, LDLR, LIN7C, LOC105373020, LRRC7, MAL2,
MCM10, MCU, METTL2B, MGAT2, MILR1, MMAB, MPHOSPH10, MPI, MTNAP1, NBR1, NEK7, NOP9, NOVA2, OCLN, OXA1L, PHRF1, PLPP6, PODXL, POLG2, PPIF, PPP1CC, PPTC7, RAB11B, RAB33B, RNF223,
SART3, SCARB1, SNF8, SQSTM1, TACO1, TAX1BP1, TBC1D13, TEX264, TIMM44, TJP1, TLK2, TMEM126A, TMEM126B, TMEM205, TMEM59, TMX1, TRIM23, TRIP10, TRMT6, UBIAD1, UNG, VAPA, VN1R110P, VPS29, YARS2

Lower abundance (99):
CLDN1, REPS1, STK38, PDCL, IFT27, BCL7C, UBE2O, NDUFB2, ZSWIM8, XRCC1, HLA-E, POGZ, KIF13B, DMAP1, OGT, COQ6, KLHDC4, GLG1, DNAJC21, INTS1, COL5A2, LAGE3, CEP295NL, ANKRD30B, ATP11C,
MAP7D2, MMP15, QPCTL, PHGDH, MFSD6, PRSS23, NAF1, MCAM, RPS3P1, ZNF800, BEX4, ELMO2, PYCR1, MLXIPL, PLEKHO2, ACAD10, PRKD2, MID1, ZFP91, HDAC2, DDX17, DLAT, AKAP9, SLC35E1, PRKACB,
HSF1, FRA1D, NCAPG2, DTD1, RAB24, LIG3, DST, HABP4, GTF3C1, ITPRIP, CWF19L1, EIF1AD, CRELD1, SVIL, FECH, GSK3A, GTF3C3, NSRP1, CD109, BPHL, PEPD, ATAT1, TUBB2A, NSMCE1, SNX5,
LRRC27, TUBA8, NUS1, KIAA0040, DAXX, STK4, STAT6, COL6A1, TARBP1, JADE2, NDE1, MON2, CCDC9, CRYZL1, DOCK8, EP400, KRT75, RANBP9, ZKSCAN2, ACTL9, CDS2, OVCA2, TIMM17A, METAP2
